Set: Myocarditis
Species: Homo sapiens
Database: Enrichr library Jensen DISEASES
Set type: genes associated with a disease
Resource: http://diseases.jensenlab.org/

Genes (11):
CD4 IFNB1 IL17A NOS2 CXADR CD8A CD1D TLR3 CCL3 IFNA6 IL4
